microRNA set: GO0005678 chromatin assembly complex
Species: Homo sapiens
Database: miEAA, miRWalk GO mature

microRNAs (44):
- hsa-let-7b-5p
- hsa-miR-1-3p
- hsa-miR-10a-5p
- hsa-miR-10b-5p
- hsa-miR-125a-5p
- hsa-miR-125b-5p
- hsa-miR-1285-3p
- hsa-miR-132-3p
- hsa-miR-142-3p
- hsa-miR-149-5p
- hsa-miR-150-5p
- hsa-miR-155-5p
- hsa-miR-15a-5p
- hsa-miR-16-5p
- hsa-miR-17-5p
- hsa-miR-192-5p
- hsa-miR-193b-3p
- hsa-miR-196a-5p
- hsa-miR-20a-5p
- hsa-miR-214-3p
- hsa-miR-215-5p
- hsa-miR-221-3p
- hsa-miR-222-3p
- hsa-miR-25-3p
- hsa-miR-26b-5p
- hsa-miR-27a-3p
- hsa-miR-30a-3p
- hsa-miR-30a-5p
- hsa-miR-30d-5p
- hsa-miR-324-5p
- hsa-miR-34a-5p
- hsa-miR-375-3p
- hsa-miR-380-5p
- hsa-miR-454-3p
- hsa-miR-484
- hsa-miR-485-5p
- hsa-miR-504-5p
- hsa-miR-590-3p
- hsa-miR-605-5p
- hsa-miR-608
- hsa-miR-612
- hsa-miR-615-3p
- hsa-miR-877-3p
- hsa-miR-92a-3p
